Organism: Homo sapiens
Source: DrugCentral

Targets (7):
- AR (androgen receptor): pKi 9.7; nuclear hormone receptor
- CYP19A1 (cytochrome P450 family 19 subfamily A member 1): pKi 6.66; enzyme
- NR3C1 (nuclear receptor subfamily 3 group C member 1): pIC50 6.27; nuclear hormone receptor
- NR3C2 (nuclear receptor subfamily 3 group C member 2): pIC50 6.44; nuclear hormone receptor
- PGR (progesterone receptor): pIC50 5.14; nuclear hormone receptor
- SERPINA6 (serpin family A member 6): pKi 5.92; secreted
- SHBG (sex hormone binding globulin): pKd 9.74; secreted

Compound: androstanolone
